# purine ribonucleotide catabolic process (GO:0009154)

Organism: Caenorhabditis elegans
Source: WormEnrichr library GO Biological Process AutoRIF
Set type: genes linked to the term through PubMed papers that mention both

Genes (40):
- aak-2 (5'-AMP-activated protein kinase catalytic subunit alpha-2)
- C56E6.2 (Ras-related protein Rab-21)
- crh-1 (CREB homolog crh-1)
- daf-11 (Receptor-type guanylate cyclase daf-11;guanylate cyclase)
- daf-16 (Forkhead box protein O)
- daf-2 (Insulin-like receptor subunit beta;Protein kinase domain-containing protein;receptor protein-tyrosine kinase)
- dhrs-4 (Dehydrogenase/reductase SDR family member 4)
- dyn-1 (Dynamin)
- egl-4 (cGMP-dependent protein kinase;cGMP-dependent protein kinase egl-4)
- fic-1 (Protein adenylyltransferase fic-1)
- flp-19 (WANQVRF-amide)
- gcy-35 (Guanylate cyclase domain-containing protein;Soluble guanylate cyclase gcy-35)
- gcy-8 (Receptor-type guanylate cyclase gcy-8)
- gcy-9 (Receptor-type guanylate cyclase gcy-9)
- glb-5 (Globin domain-containing protein)
- gpa-3 (Guanine nucleotide-binding protein alpha-3 subunit)
- hif-1 (Hypoxia-inducible factor 1;PAS domain-containing protein)
- hosl-1 (Hormone-sensitive lipase)
- hsf-1 (Heat shock transcription factor hsf-1)
- hsp-70 (Heat shock protein 70)
- kcc-3 (Amino acid permease;Potassium/chloride cotransporter 3)
- kin-2 (cAMP-dependent protein kinase regulatory subunit)
- laf-1 (ATP-dependent RNA helicase laf-1)
- lin-14 (Protein lin-14)
- odr-1 (guanylate cyclase)
- oig-1 (Immunoglobulin domain-containing protein oig-1)
- pde-1 (Phosphodiesterase;putative 3',5'-cyclic phosphodiesterase pde-1)
- rga-5 (Rho-GAP domain-containing protein)
- rhgf-1 (Guanine nucleotide exchange factor)
- rho-1 (Ras-like GTP-binding protein rhoA)
- ser-7 (G-protein coupled receptors family 1 profile domain-containing protein)
- skn-1 (BZIP domain-containing protein;Protein skinhead-1)
- sod-3 (Superoxide dismutase)
- tax-2 (Cyclic nucleotide-binding domain-containing protein)
- tax-4 (Cyclic nucleotide-gated channel)
- tir-1 (ADP-ribosyl cyclase/cyclic ADP-ribose hydrolase;NAD(+) hydrolase tir-1;Sterile alpha and TIR motif-containing protein 1)
- unc-30 (Homeobox domain-containing protein;Homeobox protein unc-30)
- unc-31 (Calcium-dependent secretion activator)
- unc-55 (Nuclear hormone receptor unc-55)
- wsp-1 (CRIB domain-containing protein)
